# L363

Organism: Homo sapiens
Source: Harmonizome dataset CCLE Cell Line Gene Expression Profiles
Set type: cell line
Association: gene-cell line associations by differential expression of gene across cell lines
Measurement: gene expression by microarray

Multiple myeloma cell line expressing syndecan-1. (BRENDA Tissue and Enzyme Source Ontology, BTO_0003308)

High expression (1067):
GARIN1A, TAS2R4, TIMM44, FAM209B, SRRM5, TAS2R9, POLR2J4, CHTOP, CPEB3, STEEP1, C19orf44, GTF2F1, MED18, FAM209A, LOC100130705, LOC100506071, TAF3, MMGT1, TAS2R5, UBE2A, NKAP, MKLN1, OR2K2, GPN2, C5orf63,
RFPL3S, ACBD3, CLIC2, SAFB, PPWD1, SEC23IP, BUD31, NUP42, CWC27, C10orf88, GTF2E1, SLC9A6, ABRAXAS2, PCF11, EAF1, ZNF143, CNBP, RBM26-AS1, ARMC1, NFX1, YJU2B, TXNL4B, RP9, MRPL54, MIER3,
FLACC1, ZCCHC10, EMC7, EXOSC1, GPR108, RAPGEF6, CLPP, TMEM209, CHIC1, MAP3K14, CTNNA2, ZNF136, SREK1, STYXL1, LUC7L2, GOT1, ZNF622, PPP6C, PDE12, VTI1A, AOC2, UFSP2, MEIG1, CEP350, AKAP8L,
TIMM17A, MRPS22, SLU7, MEF2C, ZNF800, BLOC1S2, EP300, RPP14, RAB39B, FBXW2, CACTIN, XIAP, DCP1A, TNRC6B, OAZ1, POMK, RBM41, KCNJ14, MAU2, OR5K1, NKAPP1, BATF2, TIMM29, SMIM15, FAM114A2,
CHRNA10, TRIM23, COPS5, SRFBP1, SDE2, GHITM, PHC3, SARNP, ZMYM5, EIF1B, ZNF425, WDR83OS, ZMAT5, R3HCC1L, LMLN, GGNBP2, NDUFS7, MR1, PJA2, ARL8B, SUGP1, FBXO28, RBM42, TMCO2, HYCC2,
YTHDF3, CELF1, UBA5, TOMM70, CCDC163, LOC644794, GIN1, RBM12B, TAS2R7, LYSMD3, ZNF44, KRTAP4-5, CNOT4, WDR33, CRY2, CHD2, NXF1, AKAP10, INIP, NDUFA2, TSSK4, YTHDC2, DRG1, CASP3, FBXL12,
SIRAL1, POLK, KMT2C, SIRT1, TBCEL, ATG4A, TRAPPC13, SLC30A5, GABRR2, THRAP3, AOC3, ASIC3, KLHL11, KLF11, LEAP2, CCR5, GARIN1B, SAFB2, DNAJC27, MGC16142, FAM168B, SLC30A6, CMC1, TAF5, TSNAX,
INHBE, TAS2R8, CFAP44, ANKRD30A, PPP2CA, RBBP5, SIRT6, EXOG, ANAPC11, DCAF4L1, HARBI1, PABIR3, LRRC57, MAP3K2, TRAV23DV6, TSC22D3, CDKN2AIP, EPC1, PPIG, PLRG1, DPH3, SPTY2D1, VIRMA, FRG1, PPP1R15B,
RIOK2, ST20, TRIAP1, UBE3B, OR8D1, AP3D1, PAFAH2, LOC728175, MIDEAS, RPL32P3, ZBTB38, TRMT1L, BKGD, RABL3, RBMX2, IGLL3P, ZSCAN22, LOC143188, CDV3, HNRNPH1, CCDC62, LRP2BP, VCPIP1, SENP2, UBXN7,
RAB14, LMTK2, INO80D, LINC00174, TRIM4, CDC73, SLC25A34, KLHL24, PRKACA, GUSBP11, RBM33, ZNF621, QRICH2, ZNF441, U2SURP, PSMC2, UBN2, SNAPC5, RPS19BP1, LONP1, AKAP8, ERCC4, SETD2, SMU1, UBE2V2,
TTLL11, SARS1, MAP2K7, CCDC174, ERN1, UBB, ZBTB40, FNIP1, HTR2C, XRN1, IFT20, NLRP1, PITPNB, EPCIP-AS1, ZNF638, SIGLEC11, SLAMF7, ZNF281, MRPL22, AP4E1, TAFAZZIN, DOHH, IKZF5, ABHD10, SRSF11,
SGTA, RPP30, IL2RG, ZBTB34, MRPL34, GSPT1, LCA5L, KLHL20, METTL25B, ALKBH5, WBP2NL, CRYGS, WDR36, POC5, KPNA1, AIRIM, PIAS4, DHRS7B, YY1AP1, HSPA9, ARF1, PRKAR2A, NAA10, PPCDC, ACVR2A,
TTI2, UMODL1-AS1, SHOX2, GALR2, DRICH1, RNF111, POPDC2, SMG7, TRAPPC6B, CWC22, NFYB, RNF113A, GBF1, C3orf62, SLC4A5, LOC100505942, TERT, RP9P, CTDSPL2, DPYS, TAF2, CBX7, UFM1, EMC3, TNRC6C,
MBLAC2, IP6K1, FBXL17, SLC25A20, UBE2K, PSMD10, ATAD1, RAB40A, ETFDH, ZNF644, LIN9, MRPS31, LSMEM1, POLR2K, SELENOT, TSLIG2, LINC02145, NCOA2, BOD1L1, TAS2R41, MTDH, POU6F2, MYSM1, C3orf38, TRIB1,
SNRNP40, GABRA4, THUMPD3, SMAD5-AS1, PAPOLG, ARL5B, ARMCX3, FBXL3, AMMECR1, TRA2B, LSM11, GLS, TAF12, SON, KPNA4, CCAR1, RPRD2, KRABD5, RBM18, DLEU2, BMP6, COPZ1, SESN2, ZFP62, OXSM,
MTMR6, RAD17, GABRR3, ZC3H11D, GSTCD, XPO4, HCFC2, THAP9, EXOC8, RO60, CDYL, LIN52, LNP1, LRIF1, SPAG5-AS1, ZNF655, UTP23, POU6F1, CIRSR, LOC100506476, MAFG, ZNF92, SAMD8, UBLCP1, RPA3,
UBC, TMEM68, TXK, SLC25A14, SEC13, VBP1, SNRPC, RETREG3, NDUFA12, MGA, HNRNPH3, GTPBP10, LOC100506469, PRKAR1A, JCHAIN, TIMM17B, PPP3R1, CFAP70, RBAK, CCNT1, MMP21, ATP11B, PLAC8L1, BUD23, IRF2,
DDX6, BANP, SCAMP4, SEC24A, ACOT12, RAB3GAP2, MED6, NXPE3, GTF2A2, ZFR, SAR1B, NFYA, PP12719, ZCCHC8, LNPEP, PTBP1, NSMCE2, PYCR1, RNF122, TYW1, DCC, TYW5, FRA10AC1, EDEM3, SERP1,
PDLIM3, MFAP3, DOT1L, MAFB, RNASEL, IMPG2, NKIRAS1, C12orf60, GMPR2, LCORL, FNDC3A, CLK1, RAB33A, WDR53, MINDY3, MAN1A2, ITGB3BP, SNHG6, PEX16, BLOC1S6, ASXL2, DCP2, LOC100506124, GARS1, CRBN,
LIAS, CEP104, SLC9A9, UBE2B, CTAGE1, NAIF1, C15orf40, UBR1, ENOX2, MAPKAPK5-AS1, GUCA1B, PCNP, ZNF654, OGFOD1, RPAP2, ERCC8, MAN1A1, PYROXD1, RBM5, CCDC25, SUB1, SEC22C, FLCN, TBL1XR1, DENND2C,
STBD1, TIAL1, FCF1, MRPS18B, ZNF749, DEDD, WAPL, ZMYM2, SPCS2, BNIP2, CTR9, CCDC110, HELZ, LINC00304, PRDM5, KLHL28, PET100, PHF7, ALKBH1, CHM, NECAP1, AIMP1, MCL1, SLF2, UTP14C,
NDUFB8, CHD1, DMXL1, GPATCH3, REXO1, HIPK3, SFXN4, BRF2, SLC25A5, BMP8A, PAOX, SYNJ1, MRPL40, FIP1L1, NECTIN3-AS1, STX5, ERMN, INTS2, HEXIM2, HSD17B10, ZBTB11, DYNLL1, TOP3A, UBR5, ADCY10,
CEACAM21, THOC2, PLAG1, FAM9B, CREBRF, FBXW11, ZBTB33, TOPORS, SLC1A5, IGLV2-14, NARS1, CHUK, TMEM50B, FAF2, NAA30, CHERP, CEPT1, JSRP1, CBLL1, RNF181, TMCO1, TOR2A, MAGOH, LOC388942, LOC729506,
COXFA4, SMARCA5, NCDN, PSPH, ARID4B, LMBRD2, SKIL, CASP10, NUFIP2, KLF10, TNPO1, WDR11, TRIB3, EIF1, G3BP2, ACAP2, DNAJC5G, NFE2L1, RAB21, VAMP7, SELENOK, SIKE1, RCC2, IRF3, MRPL32,
TOR1AIP1, CARS1, EAPP, EPRS1, ABHD4, TSR2, ALDH1L2, CLK3, CCT6B, TMED2, PRPF38B, ATG12, LOC286437, C18orf54, ERC1, METTL6, AVIL, COX19, PHAX, C1D, POT1, SNIP1, AMIGO3, LSM1, LEFTY2,
TEX29, CEP120, JMY, MRGPRX1, SRPRB, MIX23, CXorf65, ASB7, TMEM259, CYLD, CPXM2, MTCP1, SWT1, SLC10A7, MYH15, SYF2, BLTP3A, FLJ45513, PREPL, BABAM1, ZBTB43, GET3, RIT1, TMEM222, DAD1,
LSM3, MOSPD1, NEMP1, TNKS2, CCNH, SP4, CDAN1, ZRANB2, LRCH3, KANSL1, L3MBTL4, SNX4, SRPK2, LNPK, PRADC1, TET2, PPP4R3B, ARK2N, SMG1, GIPC3, RCOR3, SACM1L, PITHD1, WDR83, ATP5MF,
HAUS2, ARFIP1, BSN-DT, LINC00523, LOC100507217, WDR88, DIPK2A, CDC25A, UTP3, KLHL26, SPRTN, EIF4E, NEMP2, JMJD6, SPDYE1, POLR2E, ATP6V1A, ANKRD13C, LYG1, SRP19, RRN3, GTF2B, PEX19, MED29, YTHDC1,
PSENEN, ZKSCAN8, SSR4, ITIH4, CDC42SE2, GABARAPL2, YIPF1, SOS2, MRPS18C, TMEM168, AMER2, ATR, AARS1, NUP58, AMELY, CYP20A1, SKIC3, ISCU, DNAJB9, SFMBT2, USP28, EPHA6, TSSC4, PSMB4, KGD4,
ACTA1, TTC1, C2orf42, POLR1F, PIK3CG, ZGLP1, BDP1, TEX19, ESRRB, MGC27345, MALRD1, HHATL, MRPS11, MSL2, COMMD3, FAM76B, YAF2, BUB3, TMEM232, QNG1, CD28, BNIPL, PARG, AMDHD1, PRKN,
MTBP, TBC1D12, ZNF148, TRAV8-6, GABRG2, ATG4D, OGA, UHMK1, APBA3, THAP2, ZNF862, FLJ39080, HIVEP1, MAP1A, RBBP6, LOC100507250, MAGEA1, RFWD3, SASS6, LAMB2P1, PYGM, SLC3A2, CSNK1G1, GGPS1, ATP5IF1,
GRSF1, TRMT10A, PLEKHM3, SACK1C, LOC100507140, UCN, YEATS4, RFX3, FBXO45, PHF6, DERL1, TNPO3, GCC1, TSC1, FBXO38, PVT1, EIF1AD, LINC02961, OLAH, CLEC7A, TBK1, TES, ENAM, ACTR10, PCNX1,
LMBR1L, ZNF507, FAM182B, APC, TG, ZNF317, VPS50, RBM15, GPR61, SMAD5, DNAL1, SLC23A1, GLCCI1, SF3B6, CPEB4, MYRF-AS1, PPHLN1, TNRC6A, RC3H1, LOC100507670, CYP2C9, ZBTB6, LRRC58, DDX39A, FANCM,
CLK4, CENPL, TSLIG1, LRRC40, SCGB1D1, LIN7A, UBE3A, CFAP53, MAK16, CDKN2B-AS1, ZNF398, ELL2, GPHB5, RASA2, PBRM1, UBALD2, SKA1, EPHA8, SREK1IP1, GSK3B, MAGEC2, CHRNA2, MSL1, BAP1, SEC22A,
TRAM1, ZNF266, CCDC17, ZBTB10, FMNL1, GUCY1A1, TET3, ZNF746, MAS1L, DRG2, ASH1L, TJAP1, KATNAL2, VCPKMT, PLEKHJ1, PTCH2, ATP6V1C1, SPAST, ZC2HC1A, ZC3HAV1, CUEDC2, RNASE11, GABPB1, MEX3C, CCR1,
NRL, GPATCH11, FAM53C, FLJ21369, NDUFB4, MAGEC1, CSNK2A1, ASF1A, ATP6AP1, TP53BP2, CCR10, N4BP2L2-IT2, MARS1, GPR137, MTM1, FAM204A, SLC25A32, CORIN, FAM50A, TFAM, ZBTB21, NRF1, LIMD1, RNF170, MMP16,
VPS13B, BLOC1S3, PHYKPL, DECR1, UQCRB, TNFRSF17, PLPBP, POLR3A, TTC33, SHOC2, DENND1B, NDUFAF4, ALG2, MRPL30, DEPTOR, GID4, EMC8, FAU, RNF157, TFIP11, ZBED8L, OSBP, COX5B, CLHC1, GRB2,
TRAPPC5, WDR48, USP38, APOL6, DGKH, ATRIP, TMEM39A, ST8SIA4, ZC3H11A, KBTBD8, MTF1, ARL8A, SMNDC1, OR7A17, GABARAPL1, MED4, LOC100271832, CLSPN, IMMP1L, FBXL18, CEND1, SLC25A40, DNAH12, SENP7, ORC5,
S100G, HRH4, JAK3, ERP29, PKD2L2, SMG8, RMP64, PRDM2, MAP1LC3B, DDIT3, POU5F2, AMPD1, SFPQ, CCR3, HLA-DQB2, CDNF, CRCP, DNAJB6, SPEN, DONSON, BMP8B, DDX52, GBA2, ITSN2, BCOR,
ST7-OT4, USP22, MCF2, TNFAIP8, ZNF169, ARL6, ZNF37A, GOLGA7, CANX, LOC100128374, SRP68, REST, KLHDC10, C6orf52, RAB33B, SERPINC1, ZBP1, MMP26, PDS5B, TAS2R14, MBD4, COMMD2, TP53RK, PQBP1, H1-6,
SP2, YTHDF2, EMC2, BBX, PUM2, TRMT13, ERBIN, DBR1, GPATCH8, PTAR1, DCUN1D1, SLC6A9, OVGP1, GTSE1, NFIL3, WDR82, GYG1, SLAIN1, PWAR5, UGT2B17, BIN2, RRP8, KMT2E, RSRC1, PCMTD1,
SPPL2B, TIMMDC1, CCDC32, NMNAT1, MRPL47, DDX5, BRD4, LOC100506606, VPS4B, HAPSTR1, ATXN7, HMGCL, ZNF670, LYPLAL1, TIGD4, ITGA4, RAP2C, C4orf46, SLFNL1, HAO2, RPL39L, BOLA1, RXFP3, CCDC97, NHLH1,
TMEM79, TMEM185A, ZNF763, TXNL1, APPBP2, NDUFA6, MRFAP1L1, TP53INP1, P4HTM, FERRY3, CDKAL1, TMEM11, CARF, NFKB2, LOC286059, KCND1, RSPH6A

Low expression (263):
ACAD9, PNKP, TXNDC17, SLC25A11, IDH2, RARS2, SNRPA, AHDC1, SEPTIN9, ZNF283, PTRHD1, BRD9, SPAG7, ZNF142, NSMCE1, OGFOD3, POLR2I, BCKDK, TMEM177, ACOT7, RUSC1, GEMIN4, ACTG1, RPE, SELENON,
PUSL1, TMEM234, EEF2K, FIG4, ZNF197, COQ6, SLC5A3, METTL1, CAPNS1, WDR4, RPL13, SEMA4C, MT2A, PRMT2, SLC6A11, AHSP, EFNA3, PAFAH1B3, PAGR1, MFHAS1, PELI3, SARS2, XXYLT1, WDR77, MBOAT2,
CZIB, H4C3, GLRX5, CALM1, KIF9, SYT8, SGSM2, AGRN, TRIM44, MCRS1, SSBP4, TRPT1, CPA5, CINP, CMTM1, G6PD, PTPDC1, TGIF1, PFKL, LYSET, MRPS6, LIMA1, SLC25A6, PRAC1, RELL1,
FDFT1, KCNG1, CSE1L, ZNF718, SPG21, DISP1, VIPAS39, PPP2R2D, NDUFB1, USP27X, SNX14, COMMD5, ZNF222, ZNF205, HSP90AA1, ARSI, LOC440434, C8orf82, FIBP, MZT2A, DYSF, CASKIN1, ZFYVE21, C1QBP, PEMT,
SRSF7, SNX7, SVIL, PRXL2B, KRT10-AS1, FGGY, CPNE2, LCE3D, CHD1L, ZHX2, VAT1, PHLPP1, FAAP100, ZCCHC2, QTGAL, TEDC1, KCNIP1, PPFIBP1, PTGES2, ZYX, AKR7A2, ABR, ZNF83, EIF5, TMEM141,
PNKD, TRIO, PRAG1, TRMT11, CAMK2G, CASTOR1, AP4M1, PSMB6, ZSCAN31, PITPNA, TMEM165, PPP1R14A, CD99, CDC25B, CARHSP1, LRP11, ABHD11, LRRC49, CISD3, BAIAP2, DYNC2I2, EIF3K, SPIRE1, ETFB, ZNF599,
LPCAT4, NPPC, TMEM18, PEX7, SMCO4, COQ2, KDM6A, LPAL2, ARL2, TMEM256, PXYLP1, CORO1B, ZNF226, PRPF40B, DDB1, PCIF1, TMEM131L, NFE2, AHCY, GPD2, LYSMD2, BAHCC1, COTL1, PGLS, SYNCRIP,
XPO1, MNT, TELO2, SERPINB6, B4GALT5, TMSB10, TOMM5, CCDC85C, DEF8, C8orf74, CTBP2, PYGB, DBH, ZNF740, SLC22A3, WDR38, GTF2E2, SCCPDH, RMND1, TMEM53, HIBCH, KIF3C, SERINC5, ZNF234, RABEPK,
RRAS2, DPP3, HOXB4, SACK1D, FTH1, DEPDC4, TBXAS1, ITGAX, KIF20A, MMP17, DENND2B, SH3BP5, MPI, FARP1, LGALS8, SPEG, PPY2P, TFCP2, TTC19, NOXA1, CT83, IBTK, GPR137B, WDR13, TTC39C,
CLIP2, JMJD4, ZNF160, DRD4, TOM1L1, DUSP3, TTC39B, GPS2, TMCO6, PLCB3, KAT2A, MSRB1, CCNC, TUBA1C, TSR1, MYADML2, SMAD1, LHPP, PTTG1, ZNF32, KIF7, METTL26, MED21, ODF2L, GPRASP3,
ACACA, SNUPN, FAM107B, HES5, ITGAE, RAB3IL1, PUDP, PTTG2, ZFAND2B, LMBR1, CFDP1, ASB13, LAMC1
